# Sleep related movement disorders

Organism: Homo sapiens
Source: Enrichr library PheWeb 2019
Set type: genes mapped to variants associated with a trait
Resource: http://pheweb.sph.umich.edu/

Genes (21):
AC093802.1 AFAP1 B3GALT5 C3orf22 CCDC179 CFAP418 CHST13 CPPED1 DGKI EHBP1 EHMT1 ELAVL2 GALNT18 KATNAL1 KCNMB2 L3MBTL4 MANEAL MEIS1 MGAT5 MGST1 NR3C2
